MUC5B (Homo sapiens): relations recorded in curated interaction databases

MUC5B interacts with AGR2 (BioGRID) [PMID 30575818, 31436131]; AMY1A (BioGRID) [PMID 9109822]; AMY1B (BioGRID) [PMID 9109822]; AMY1C (BioGRID) [PMID 9109822]; ARHGAP12 (IntAct/BioGRID) [PMID 28514442]; C7orf25 (IntAct/BioGRID) [PMID 26186194, 28514442]; CLCN2 (BioGRID) [PMID 33961781]; DDX31 (IntAct/BioGRID) [PMID 28514442, 33961781]; EBF2 (BioGRID) [PMID 33961781]; ECE2 (BioGRID) [PMID 33961781]; EEF1AKMT4 (BioGRID) [PMID 33961781]; EEF1AKMT4-ECE2 (BioGRID) [PMID 33961781]; ESR2 (BioGRID) [PMID 29509190]; FBXO6 (BioGRID) [PMID 32409323]; FNDC5 (BioGRID) [PMID 33961781]; FRMD1 (IntAct/BioGRID) [PMID 28514442, 33961781]; FYN (IntAct) [PMID 31585087]; GNG8 (BioGRID) [PMID 33961781]; HBM (IntAct/BioGRID) [PMID 28514442, 33961781]; HSPA8 (BioGRID) [PMID 32687490]; HTN1 (BioGRID) [PMID 9109822]; ICE2 (IntAct/BioGRID) [PMID 26186194, 28514442, 33961781]; ITLN2 (BioGRID) [PMID 33961781]; JAK2 (BioGRID) [PMID 33961781]; KIR2DS2 (IntAct/BioGRID) [PMID 26186194, 28514442, 33961781].
MUC5B interacts with KLK10 (BioGRID) [PMID 33961781]; NOX4 (BioGRID) [PMID 33961781]; NTNG1 (BioGRID) [PMID 33961781]; OR13C3 (BioGRID) [PMID 33961781]; PABIR3 (BioGRID) [PMID 33961781]; PCK2 (IntAct/BioGRID) [PMID 28514442, 33961781]; PIK3CA (IntAct/BioGRID) [PMID 34591612]; PTK2 (IntAct) [PMID 31585087]; RANBP9 (BioGRID) [PMID 35833506]; RET (IntAct) [PMID 31585087]; SNW1 (BioGRID) [PMID 33961781]; SPNS3 (BioGRID) [PMID 33961781]; SRC (IntAct) [PMID 31585087]; STATH (BioGRID) [PMID 9109822]; STK11 (BioGRID) [PMID 33961781]; TIMM10 (BioGRID) [PMID 33961781]; TIMM50 (IntAct/BioGRID) [PMID 28514442]; TWF1 (BioGRID) [PMID 33961781]; UBC (BioGRID) [PMID 23314748]; USB1 (BioGRID) [PMID 33961781].